GO term: retinal cone cell fate determination
Species: Danio rerio
Database: Gene Ontology annotations
Description: The process in which a cell becomes capable of differentiating autonomously into a retinal cone cell regardless of its environment; upon determination, the cell fate cannot be reversed.
Identifier: GO:0042671
Parent terms: is a photoreceptor cell fate determination; part of retinal cone cell fate commitment
Aspect: biological process
Evidence codes: IMP mutant phenotype

Genes annotated directly (2):
- gdf6a (growth differentiation factor 6a): acts upstream of or within, IMP PMID:30592497
- tbx2b (T-box transcription factor 2b): acts upstream of or within, IMP PMID:30592497
